# spermatid nucleus differentiation

Organism: Xenopus tropicalis
Source: Gene Ontology annotations
Aspect: biological process
Evidence codes: IBA biological aspect of ancestor

The specialization of the spermatid nucleus during the development of a spermatid into a mature male gamete competent for fertilization.

Genes annotated directly (1):
- agfg1 (ArfGAP with FG repeats 1): involved in, IBA

Identifier: GO:0007289
Synonyms: spermatid nuclear differentiation
Parent terms: is a nucleus organization; part of spermatid development
